Organism: Homo sapiens
Source: Enrichr library PhenGenI Association 2021
Set type: genes mapped to variants associated with a trait
Resource: https://www.ncbi.nlm.nih.gov/gap/phegeni

Genes (42):
- ANK3 (ankyrin 3)
- ARK2C (arkadia (RNF111) C-terminal like ring finger ubiquitin ligase 2C)
- BCO1 (beta-carotene oxygenase 1)
- CAMK1D (calcium/calmodulin dependent protein kinase ID)
- COL5A1 (collagen type V alpha 1 chain)
- CSMD1 (CUB and Sushi multiple domains 1)
- DIS3L2 (DIS3 like 3'-5' exoribonuclease 2)
- EEF1A1P22 (eukaryotic translation elongation factor 1 alpha 1 pseudogene 22)
- GAN (gigaxonin)
- GPATCH2 (G-patch domain containing 2)
- GRM8 (glutamate metabotropic receptor 8)
- HSP90B2P (heat shock protein 90 beta family member 2, pseudogene)
- IGSF11 (immunoglobulin superfamily member 11)
- LINC01111 (long independently transcribed non-coding RNA 1111)
- LINC01310 (long independently transcribed non-coding RNA 1310)
- LINC01553 (long independently transcribed non-coding RNA 1553)
- LINC02694 (long independently transcribed non-coding RNA 2694)
- LINC02915 (long independently transcribed non-coding RNA 2915)
- LOC100506393
- LOC100506457
- LOC101928622 (uncharacterized LOC101928622)
- LYPLAL1 (lysophospholipase like 1)
- MAPRE1P2 (MAPRE1 pseudogene 2)
- MIR4439 (microRNA 4439)
- MRPL50P1 (mitochondrial ribosomal protein L50 pseudogene 1)
- MRPL9P1 (mitochondrial ribosomal protein L9 pseudogene 1)
- NYAP2 (neuronal tyrosine-phosphorylated phosphoinositide-3-kinase adaptor 2)
- PKD1L2 (polycystin 1 like 2 (gene/pseudogene))
- PPP2R5E (protein phosphatase 2 regulatory subunit B'epsilon)
- PTPRT (protein tyrosine phosphatase receptor type T)
- RBFOX1 (RNA binding fox-1 homolog 1)
- RPL21P36 (ribosomal protein L21 pseudogene 36)
- RPL31P31 (ribosomal protein L31 pseudogene 31)
- RPL31P5 (ribosomal protein L31 pseudogene 5)
- RPL35P8 (ribosomal protein L35 pseudogene 8)
- RPL7P5 (ribosomal protein L7 pseudogene 5)
- RPS2P38 (ribosomal protein S2 pseudogene 38)
- SEC63P2 (SEC63 homolog, protein translocation regulator pseudogene 2)
- SEMA5A (semaphorin 5A)
- TGFB2 (transforming growth factor beta 2)
- THAP12P4 (THAP domain containing 12 pseudogene 4)
- WDR72 (WD repeat domain 72)

Gene list: Beta Carotene
